rno-miR-3594-5p
Rattus norvegicus, miRDB v6.0

Method: targets predicted by MirTarget, scored from 50 to 100; a score above 80 is most likely real

Predicted targets, score 80 to 90 (50):
Slc6a9, Dph1, Dph3, Crtam, Ampd2, Kiaa1191, Htt, Actr1a, Orai2, Bicral, Mcrip1, Cdip1, Slc1a5, Abca2, Spring1, Ncln, Pik3r5, Mfap4, Fen1, Sorcs2, Hif1an, Usp42, Idh3a, Sdc3, Sp2,
Vps39, Mat1a, Cerk, Rab38, Plxna3, Armc9, Nipsnap3b, Ccar1, Ccp110, Micos10, Mlst8, Cers5, Smarcd2, Vamp1, Chchd4, Acp5, Asb11, Castor2, Zdhhc5, Socs5, Nrxn3, Iqsec3, Arid3b, Slc43a2, Ttpal

Predicted targets, score 90 to 100 (12):
B3galt5 Sez6 Lbx2 Nras Notch2 Arih2 Wdfy3 Flna Nup210 Slmap Fbxl14 Grb10
